Structure: amnioserosa (part 1 of 2)
Species: Drosophila melanogaster
Database: Alliance of Genome Resources curated wild-type expression
Description: A squamous epithelial tissue that derives from the dorsal-most region of the cellular blastoderm and that covers the dorsal side of the embryo following germ-band retraction, prior to dorsal closure.
Identifier: FBbt:00000095
Parent terms: is a extraembryonic structure; is a squamous epithelium; is a dorsal ectoderm derivative; part of late extended germ band embryo

Genes expressed here (374):
- aay (astray): (embryonic stage 12, RNA in situ); (embryonic stage 11, RNA in situ)
- Abd-B: (embryonic stage 16, RNA in situ); (embryonic stage 14, RNA in situ); 2 more
- Acbp2: (embryonic stage 9, RNA in situ); (embryonic stage 10, RNA in situ)
- Acer: (embryonic stage 9, RNA in situ); (embryonic stage 14, RNA in situ); 6 more
- Agpat2: (embryonic stage 16, RNA in situ); (embryonic stage 15, RNA in situ); 2 more
- AhcyL2: (embryonic stage 9, RNA in situ); (embryonic stage 11, RNA in situ); 2 more
- Akap200: (embryonic stage 11, RNA in situ); (embryonic stage 12, RNA in situ)
- Aldh-III: (embryonic stage 12, RNA in situ); (embryonic stage 11, RNA in situ)
- alpha-Man-Ib: (embryonic stage 9, RNA in situ); (embryonic stage 11, RNA in situ); 2 more
- alphaCOP: (embryonic stage 12, RNA in situ); (embryonic stage 11, RNA in situ)
- Ama: (embryonic stage 15, RNA in situ); (embryonic stage 10, protein expression) PMID:3141062; 7 more
- Ance: (embryonic stage 15, RNA in situ); (gastrula stage, northern) PMID:7547464; 19 more
- Ance-4: (embryonic stage 12, RNA in situ); (embryonic stage 15, RNA in situ); 4 more
- anchor: (embryonic stage 10, RNA in situ); (embryonic stage 9, RNA in situ)
- aPKC (atypical protein kinase C): (embryonic stage 15, immunohistochemistry) PMID:20392741; (embryonic stage 12, immunohistochemistry) PMID:20392741; 5 more
- Aplip1: (embryonic stage 11, RNA in situ); (embryonic stage 12, RNA in situ)
- apolpp: (embryonic stage 12, RNA in situ); (embryonic stage 12, RNA in situ) PMID:8702812; 1 more
- Apoltp (Apolipoprotein lipid transfer particle): (embryonic stage 14, RNA in situ); (embryonic stage 15, RNA in situ); 2 more
- apt: (embryonic stage 12, northern) PMID:9310327; (embryonic stage 13, northern) PMID:9310327; 11 more
- aralar1 (aralar1): (embryonic stage 11, RNA in situ); (embryonic stage 12, RNA in situ)
- asrij: (embryonic stage 13, RNA in situ) PMID:12690451; (embryonic stage 12, RNA in situ) PMID:12690451
- Atet: (embryonic stage 15, RNA in situ); (embryonic stage 13, RNA in situ); 4 more
- Aven: (embryonic stage 9, RNA in situ) PMID:21368576; (embryonic stage 10, RNA in situ) PMID:21368576; 4 more
- beta-Spec: (late embryonic stage, immunohistochemistry) PMID:7925008
- bib: (embryonic stage 13, immunohistochemistry) PMID:9367444
- bin3: (embryonic stage 11, RNA in situ); (embryonic stage 12, RNA in situ)
- bnb: (embryonic stage 13, RNA in situ); (embryonic stage 12, RNA in situ); 7 more
- BNIP3: (embryonic stage 9, RNA in situ); (embryonic stage 12, RNA in situ); 2 more
- boi: (embryonic stage 11, RNA in situ); (embryonic stage 10, RNA in situ); 2 more
- Brd7-9: (embryonic stage 14, RNA in situ); (embryonic stage 16, RNA in situ); 2 more
- Bsg: (embryonic stage 15, RNA in situ); (embryonic stage 11, RNA in situ); 4 more
- Btk: (early extended germ band stage, RNA in situ) PMID:2129225; (embryonic stage 8, RNA in situ) PMID:2129225; 3 more
- btl: (embryonic stage 15, immunohistochemistry) PMID:10705444; (embryonic stage 12, immunohistochemistry) PMID:10705444; 2 more
- bun: (embryonic stage 14, RNA in situ); (embryonic stage 10, RNA in situ); 6 more
- bwa: (embryonic stage 10, RNA in situ) PMID:15304339; (embryonic stage 10, RNA in situ); 4 more
- C15: (embryonic stage 13, RNA in situ); (embryonic stage 15, RNA in situ); 4 more
- C1GalTA: (embryonic stage 11, RNA in situ) PMID:16128800; (embryonic stage 11, RNA in situ); 11 more
- Calr: (embryonic stage 13, RNA in situ); (embryonic stage 12, RNA in situ); 4 more
- CAP: (embryonic stage 15, RNA in situ); (embryonic stage 14, RNA in situ); 2 more
- car: (embryonic stage 11, RNA in situ); (embryonic stage 12, RNA in situ)
- Cat: (embryonic stage 9, RNA in situ); (embryonic stage 11, RNA in situ); 2 more
- cathD: (embryonic stage 9, RNA in situ); (embryonic stage 13, RNA in situ); 4 more
- cbt (cabut): (embryonic stage 14, immunohistochemistry) PMID:21109026; (embryonic stage 13, immunohistochemistry) PMID:21109026
- Ccdc85: (embryonic stage 14, RNA in situ); (embryonic stage 12, RNA in situ); 4 more
- CD98hc: (embryonic stage 10, RNA in situ); (embryonic stage 9, RNA in situ)
- CG10365: (embryonic stage 12, RNA in situ); (embryonic stage 14, RNA in situ); 4 more
- CG10433: (embryonic stage 9, RNA in situ); (embryonic stage 12, RNA in situ); 2 more
- CG10621: (embryonic stage 11, RNA in situ); (embryonic stage 12, RNA in situ)
- CG11714: (embryonic stage 11, RNA in situ); (embryonic stage 12, RNA in situ)
- CG11791 (uncharacterized protein): (embryonic stage 11, RNA in situ); (embryonic stage 12, RNA in situ)
- CG12011: (extended germ band stage, RNA in situ) PMID:27397649; (embryonic stage 15, RNA in situ) PMID:27397649; 17 more
- CG1273: (embryonic stage 12, RNA in situ); (embryonic stage 14, RNA in situ); 4 more
- CG12768: (embryonic stage 15, RNA in situ); (embryonic stage 13, RNA in situ); 4 more
- CG13653: (embryonic stage 12, RNA in situ); (embryonic stage 11, RNA in situ)
- CG13795: (embryonic stage 11, RNA in situ); (embryonic stage 12, RNA in situ)
- CG13868 (uncharacterized protein): (embryonic stage 12, RNA in situ); (embryonic stage 11, RNA in situ)
- CG14275 (uncharacterized protein): (embryonic stage 10, RNA in situ); (embryonic stage 9, RNA in situ)
- CG14629: (embryonic stage 15, RNA in situ); (embryonic stage 14, RNA in situ); 2 more
- CG15117: (embryonic stage 14, RNA in situ); (embryonic stage 10, RNA in situ); 4 more
- CG15282: (embryonic stage 15, RNA in situ); (embryonic stage 14, RNA in situ); 4 more
- CG15347: (embryonic stage 16, RNA in situ); (embryonic stage 12, RNA in situ); 4 more
- CG1640: (embryonic stage 15, RNA in situ); (embryonic stage 14, RNA in situ); 4 more
- CG17029: (embryonic stage 10, RNA in situ); (embryonic stage 9, RNA in situ); 2 more
- CG17110: (embryonic stage 13, RNA in situ); (embryonic stage 12, RNA in situ); 4 more
- CG17224: (embryonic stage 14, RNA in situ); (embryonic stage 13, RNA in situ); 4 more
- CG17754: (embryonic stage 13, RNA in situ); (embryonic stage 15, RNA in situ); 2 more
- CG17780: (embryonic stage 15, RNA in situ); (embryonic stage 16, RNA in situ); 4 more
- CG17781: (embryonic stage 11, RNA in situ); (embryonic stage 15, RNA in situ); 4 more
- CG18088: (embryonic stage 10, RNA in situ); (embryonic stage 12, RNA in situ); 6 more
- CG18135: (embryonic stage 14, RNA in situ); (embryonic stage 16, RNA in situ); 2 more
- CG18249: (embryonic stage 13, RNA in situ); (embryonic stage 12, RNA in situ); 4 more
- CG18549: (embryonic stage 9, RNA in situ); (embryonic stage 12, RNA in situ); 2 more
- CG30344: (embryonic stage 9, RNA in situ); (embryonic stage 10, RNA in situ); 2 more
- CG3097 (uncharacterized protein): (embryonic stage 12, RNA in situ); (embryonic stage 9, RNA in situ); 2 more
- CG31313: (embryonic stage 10, RNA in situ); (embryonic stage 11, RNA in situ); 2 more
- CG31431: (embryonic stage 12, RNA in situ); (embryonic stage 11, RNA in situ); 2 more
- CG3164: (embryonic stage 11, RNA in situ); (embryonic stage 12, RNA in situ)
- CG3168: (embryonic stage 14, RNA in situ); (embryonic stage 9, RNA in situ); 4 more
- CG31775: (embryonic stage 9, RNA in situ); (embryonic stage 10, RNA in situ)
- CG31808: (embryonic stage 12, RNA in situ); (embryonic stage 9, RNA in situ); 6 more
- CG31886: (embryonic stage 11, RNA in situ); (embryonic stage 12, RNA in situ)
- CG32137: (embryonic stage 14, RNA in situ); (embryonic stage 15, RNA in situ); 6 more
- CG32444 (uncharacterized protein): (embryonic stage 12, RNA in situ); (embryonic stage 13, RNA in situ); 4 more
- CG3246: (embryonic stage 9, RNA in situ); (embryonic stage 10, RNA in situ)
- CG32486: (embryonic stage 11, RNA in situ); (embryonic stage 10, RNA in situ); 2 more
- CG33099: (embryonic stage 16, RNA in situ); (embryonic stage 9, RNA in situ); 4 more
- CG34330: (embryonic stage 11, RNA in situ); (embryonic stage 14, RNA in situ); 4 more
- CG34347: (embryonic stage, RNA in situ) PMID:22115527
- CG34370: (embryonic stage 16, RNA in situ); (embryonic stage 14, RNA in situ); 2 more
- CG34376: (embryonic stage 13, RNA in situ); (embryonic stage 12, RNA in situ); 4 more
- CG3699: (embryonic stage 12, RNA in situ); (embryonic stage 11, RNA in situ)
- CG3777: (embryonic stage 13, RNA in situ); (embryonic stage 15, RNA in situ); 6 more
- CG42586 (uncharacterized protein): (embryonic stage 10, RNA in situ); (embryonic stage 9, RNA in situ)
- CG42709: (embryonic stage 9, RNA in situ); (embryonic stage 12, RNA in situ); 2 more
- CG43693: (embryonic stage 12, RNA in situ); (embryonic stage 10, RNA in situ); 2 more
- CG45263: (embryonic stage 11, RNA in situ); (embryonic stage 12, RNA in situ); 6 more
- CG46385 (uncharacterized protein): (embryonic stage 9, RNA in situ); (embryonic stage 10, RNA in situ); 2 more
- CG4752: (embryonic stage 9, RNA in situ); (embryonic stage 10, RNA in situ)
- CG5149: (embryonic stage 15, RNA in situ); (embryonic stage 14, RNA in situ); 2 more
- CG5171: (embryonic stage 10, RNA in situ); (embryonic stage 14, RNA in situ); 4 more
- CG5254: (embryonic stage 10, RNA in situ); (embryonic stage 9, RNA in situ)
- CG5390: (embryonic stage 11, RNA in situ); (embryonic stage 13, RNA in situ); 4 more
- CG5532: (embryonic stage 9, RNA in situ); (embryonic stage 10, RNA in situ)
- CG5853: (embryonic stage 13, RNA in situ); (embryonic stage 16, RNA in situ); 2 more
- CG5958 (uncharacterized protein): (embryonic stage 10, RNA in situ); (embryonic stage 9, RNA in situ)
- CG5973: (embryonic stage 12, RNA in situ); (embryonic stage 9, RNA in situ); 2 more
- CG6125: (embryonic stage 10, RNA in situ); (embryonic stage 9, RNA in situ)
- CG6126: (embryonic stage 9, RNA in situ); (embryonic stage 10, RNA in situ); 2 more
- CG6178: (embryonic stage 16, RNA in situ); (embryonic stage 15, RNA in situ); 4 more
- CG6830: (embryonic stage 11, RNA in situ); (embryonic stage 14, RNA in situ); 4 more
- CG6870: (embryonic stage 10, RNA in situ); (embryonic stage 9, RNA in situ)
- CG7272: (embryonic stage 10, RNA in situ); (embryonic stage 9, RNA in situ)
- CG7299: (embryonic stage 11, RNA in situ); (embryonic stage 16, RNA in situ); 4 more
- CG7458: (embryonic stage 10, RNA in situ); (embryonic stage 9, RNA in situ)
- CG7920: (embryonic stage 15, RNA in situ); (embryonic stage 16, RNA in situ); 2 more
- CG7997: (embryonic stage 13, RNA in situ); (embryonic stage 11, RNA in situ); 6 more
- CG8034: (embryonic stage 12, RNA in situ); (embryonic stage 11, RNA in situ)
- CG8066 (uncharacterized protein): (embryonic stage 8, RNA in situ); (embryonic stage 9, RNA in situ); 4 more
- CG8112: (embryonic stage 10, RNA in situ); (embryonic stage 9, RNA in situ); 2 more
- CG8312: (embryonic stage 15, RNA in situ); (embryonic stage 12, RNA in situ); 6 more
- CG8562: (embryonic stage 11, RNA in situ); (embryonic stage 12, RNA in situ); 4 more
- CG8665: (embryonic stage 16, RNA in situ); (embryonic stage 15, RNA in situ); 2 more
- CG8745: (embryonic stage 14, RNA in situ); (embryonic stage 13, RNA in situ); 6 more
- CG8839 (uncharacterized protein): (embryonic stage 15, RNA in situ); (embryonic stage 9, RNA in situ); 6 more
- CG9444: (embryonic stage 15, RNA in situ); (embryonic stage 14, RNA in situ); 2 more
- CG9449: (embryonic stage 9, RNA in situ); (embryonic stage 10, RNA in situ)
- chk: (embryonic stage 12, RNA in situ); (embryonic stage 11, RNA in situ)
- cib: (embryonic stage 12, RNA in situ); (embryonic stage 11, RNA in situ); 2 more
- cn: (embryonic stage 9, RNA in situ); (embryonic stage 10, RNA in situ)
- cno: (embryonic stage 15, immunohistochemistry) PMID:10639730
- CNT2 (Concentrative nucleoside transporter 2): (embryonic stage 15, RNA in situ); (embryonic stage 14, RNA in situ); 2 more
- comm2: (embryonic stage 11, RNA in situ); (embryonic stage 12, RNA in situ)
- cpb: (embryonic stage 15, RNA in situ); (embryonic stage 11, RNA in situ); 6 more
- Cpr: (embryonic stage 14, RNA in situ); (embryonic stage 15, RNA in situ); 2 more
- CrebA: (embryonic stage 16, RNA in situ); (embryonic stage 12, RNA in situ); 7 more
- Cth: (embryonic stage 14, RNA in situ); (embryonic stage 16, RNA in situ); 2 more
- cv-d: (embryonic stage 15, RNA in situ); (embryonic stage 13, RNA in situ); 2 more
- Cyp12c1: (embryonic stage 11, RNA in situ); (embryonic stage 12, RNA in situ)
- Cyp304a1: (embryonic stage 14, RNA in situ); (embryonic stage 15, RNA in situ); 2 more
- Cyp309a1: (embryonic stage 9, RNA in situ); (embryonic stage 10, RNA in situ)
- Cyp310a1: (embryonic stage 10, RNA in situ); (embryonic stage 9, RNA in situ)
- Cyp4e1: (embryonic stage 10, RNA in situ) PMID:19289821; (embryonic stage 8, RNA in situ) PMID:19289821; 5 more
- Cyp4e2: (embryonic stage 10, RNA in situ) PMID:19289821; (embryonic stage 12, RNA in situ) PMID:19289821; 5 more
- Cyp4e3: (embryonic stage 12, RNA in situ) PMID:19289821; (embryonic stage 11, RNA in situ) PMID:19289821; 2 more
- Cyp6a16: (embryonic stage 9, RNA in situ); (embryonic stage 10, RNA in situ)
- Cyp6a18: (embryonic stage 8, RNA in situ) PMID:19289821; (embryonic stage 13, RNA in situ); 11 more
- Cyp6a8: (early extended germ band stage, RNA in situ) PMID:19289821; (embryonic stage 11, RNA in situ) PMID:19289821; 5 more
- Cyp6d5: (embryonic stage 12, RNA in situ); (embryonic stage 12, RNA in situ) PMID:19289821; 6 more
- Cyp9f2: (embryonic stage 7, RNA in situ) PMID:19289821; (embryonic stage 10, RNA in situ) PMID:19289821; 4 more
- Cyp9f3: (embryonic stage 10, RNA in situ); (embryonic stage 9, RNA in situ)
- Cyt-b5-r: (embryonic stage 10, RNA in situ); (embryonic stage 9, RNA in situ); 2 more
- dap (dacapo): (embryonic stage 12, RNA in situ); (embryonic stage 6, RNA in situ) PMID:8980230; 4 more
- Dgat2: (embryonic stage 9, RNA in situ); (embryonic stage 10, RNA in situ)
- Doc1: (embryonic stage 15, immunohistochemistry) PMID:12783790; (embryonic stage 14, RNA in situ); 21 more
- Doc2: (embryonic stage 12, RNA in situ); (embryonic stage 10, RNA in situ); 17 more
- Doc3: (extended germ band stage, immunohistochemistry) PMID:12783790; (embryonic stage 11, RNA in situ); 15 more
- Dph1: (embryonic stage 10, RNA in situ); (embryonic stage 11, RNA in situ); 2 more
- dpp: (embryonic stage 11, in situ reporter) PMID:11509232
- dpr17: (embryonic stage 10, RNA in situ); (embryonic stage 9, RNA in situ)
- Drat: (embryonic stage 12, RNA in situ); (embryonic stage 11, RNA in situ)
- dUTPase: (embryonic stage 10, RNA in situ); (embryonic stage 12, RNA in situ); 2 more
- E(spl)m5-HLH: (embryonic stage 10, RNA in situ); (embryonic stage 9, RNA in situ)
- ed: (early extended germ band stage, immunohistochemistry) PMID:21263031; (embryonic stage 11, immunohistochemistry) PMID:21263031; 4 more
- egg: (embryonic stage 9, RNA in situ); (embryonic stage 10, RNA in situ)
- egr: (embryonic stage 11, RNA in situ); (embryonic stage 12, RNA in situ)
- Eip93F: (embryonic stage 13, RNA in situ); (embryonic stage 15, RNA in situ); 4 more
- emc: (embryonic stage 8, northern) PMID:7947322; (embryonic stage 5, northern) PMID:7947322; 9 more
- ena (enabled): (early extended germ band stage, immunohistochemistry) PMID:17507404; (embryonic stage 13, immunohistochemistry) PMID:17507404; 13 more
- ergic53: (embryonic stage 9, RNA in situ); (embryonic stage 12, RNA in situ); 6 more
- ERp60: (embryonic stage 12, RNA in situ); (embryonic stage 11, RNA in situ)
- esg: (dorsal closure stage, in situ reporter) PMID:17034783
- Esp: (embryonic stage 14, RNA in situ); (embryonic stage 15, RNA in situ); 6 more
- Est-6: (embryonic stage 10, RNA in situ); (embryonic stage 9, RNA in situ)
- Fatp3: (embryonic stage 11, RNA in situ); (embryonic stage 12, RNA in situ)
- Fer1HCH: (embryonic stage 13, RNA in situ) PMID:17603097; (embryonic stage 11, RNA in situ); 3 more
- Fer2LCH: (embryonic stage 12, RNA in situ) PMID:17603097; (embryonic stage 13, RNA in situ) PMID:17603097; 1 more
- fj: (embryonic stage 16, RNA in situ); (embryonic stage 13, RNA in situ); 6 more
- fkh: (embryonic stage 9, RNA in situ); (embryonic stage 10, RNA in situ)
- fok: (embryonic stage 14, RNA in situ); (embryonic stage 15, RNA in situ); 2 more
- Fum1: (embryonic stage 14, RNA in situ); (embryonic stage 16, RNA in situ); 4 more
- Gale: (embryonic stage 9, RNA in situ); (embryonic stage 12, RNA in situ); 2 more
- Galphaf: (embryonic stage, transcript expression) PMID:7683429
- Galt: (embryonic stage 15, RNA in situ); (embryonic stage 13, RNA in situ); 2 more
- gb (genderblind): (embryonic stage 12, RNA in situ); (embryonic stage 11, RNA in situ)
- Gbp2: (embryonic stage 10, RNA in situ); (embryonic stage 9, RNA in situ)
- Gbs-70E: (embryonic stage 10, RNA in situ); (embryonic stage 9, RNA in situ); 2 more
- geko: (embryonic stage 11, RNA in situ); (embryonic stage 9, RNA in situ); 6 more
